Organism: Rattus norvegicus
Source: Rat Genome Database disease ontology annotations
Evidence codes: ISO sequence orthology

Genes annotated directly (1):
- Actl6b (actin-like 6B): ISO from OMIM; ISO from ClinVar PMID:23525042

Disease: developmental and epileptic encephalopathy 76
A developmental and epileptic encephalopathy characterized by early-onset, usually refractory, seizures, severely delayed global development, hypotonia, peripheral spasticity, and abnormalities on brain imaging that has material basis in homozygous or compound heterozygous mutation in the ACTL6B gene on chromosome 7q22.1.
Identifier: DOID:0112212
Synonyms: ACTL6B-RELATED RECESSIVE EPILEPSY; DECAM; DEE76; developmental delay, epileptic encephalopathy, cerebral atrophy, and abnormal myelination; developmental delay, epileptic endephalopathy, cerebral atrophy, and abnormal myelination; early infantile epileptic encephalopathy 76
Parent terms: is a early infantile epileptic encephalopathy; is a autosomal recessive disease; is a developmental and epileptic encephalopathy
